macrophage - Lymph Node
Homo sapiens, Enrichr library HuBMAP ASCTplusB augmented 2022

Set type: marker genes of a cell type
Resource: https://hubmapconsortium.github.io/ccf-asct-reporter/

Genes (107):
- CXCL9 (C-X-C motif chemokine ligand 9)
- APOC1 (apolipoprotein C1)
- FPR1 (formyl peptide receptor 1)
- CXCL12 (C-X-C motif chemokine ligand 12)
- CD68 (CD68 molecule)
- SLC7A7 (solute carrier family 7 member 7)
- OLFML2B (olfactomedin like 2B)
- FBN1 (fibrillin 1)
- MRC1 (mannose receptor C-type 1)
- CSF1R (colony stimulating factor 1 receptor)
- EDNRB (endothelin receptor type B)
- LYVE1 (lymphatic vessel endothelial hyaluronan receptor 1)
- CCR1 (C-C motif chemokine receptor 1)
- CD33 (CD33 molecule)
- SERPINF1 (serpin family F member 1)
- CD93 (CD93 molecule)
- CCL8 (C-C motif chemokine ligand 8)
- C1QB (complement C1q B chain)
- IL18 (interleukin 18)
- CD14 (CD14 molecule)
- ITGAX (integrin subunit alpha X)
- CD209 (CD209 molecule)
- ITGAM (integrin subunit alpha M)
- PDK4 (pyruvate dehydrogenase kinase 4)
- SPI1 (Spi-1 proto-oncogene)
- TIE1 (tyrosine kinase with immunoglobulin like and EGF like domains 1)
- TMEM176B (transmembrane protein 176B)
- DAB2 (DAB adaptor protein 2)
- LILRB5 (leukocyte immunoglobulin like receptor B5)
- CD300LF (CD300 molecule like family member f)
- ZNF521 (zinc finger protein 521)
- COL1A2 (collagen type I alpha 2 chain)
- IRAK3 (interleukin 1 receptor associated kinase 3)
- CSF3R (colony stimulating factor 3 receptor)
- CLEC10A (C-type lectin domain containing 10A)
- SLAMF8 (SLAM family member 8)
- FPR3 (formyl peptide receptor 3)
- PRRX1 (paired related homeobox 1)
- MS4A4A (membrane spanning 4-domains A4A)
- LYZ (lysozyme)
- CCL2 (C-C motif chemokine ligand 2)
- CFI (complement factor I)
- CD4 (CD4 molecule)
- C1QA (complement C1q A chain)
- TMEM119 (transmembrane protein 119)
- GFRA2 (GDNF family receptor alpha 2)
- SIGLEC7 (sialic acid binding Ig like lectin 7)
- C5AR1 (complement C5a receptor 1)
- CXCL2 (C-X-C motif chemokine ligand 2)
- VCAN (versican)
- IDO1 (indoleamine 2,3-dioxygenase 1)
- SERPING1 (serpin family G member 1)
- CALCRL (calcitonin receptor like receptor)
- GGTA1P
- FCGR3A (Fc gamma receptor IIIa)
- NFAM1 (NFAT activating protein with ITAM motif 1)
- VSIG4 (V-set and immunoglobulin domain containing 4)
- ACKR1 (atypical chemokine receptor 1 (Duffy blood group))
- CD36 (CD36 molecule (CD36 blood group))
- COL15A1 (collagen type XV alpha 1 chain)
- HNMT (histamine N-methyltransferase)
- TYROBP (transmembrane immune signaling adaptor TYROBP)
- CCL19 (C-C motif chemokine ligand 19)
- CHI3L1 (chitinase 3 like 1)
- GPNMB (glycoprotein nmb)
- C1QC (complement C1q C chain)
- IL33 (interleukin 33)
- LILRB2 (leukocyte immunoglobulin like receptor B2)
- FXYD6 (FXYD domain containing ion transport regulator 6)
- MSR1 (macrophage scavenger receptor 1)
- HCK (HCK proto-oncogene, Src family tyrosine kinase)
- CCL21 (C-C motif chemokine ligand 21)
- CMKLR1 (chemerin chemokine-like receptor 1)
- CD34 (CD34 molecule)
- SLCO2B1 (solute carrier organic anion transporter family member 2B1)
- HK3 (hexokinase 3)
- F13A1 (coagulation factor XIII A chain)
- MARCO (macrophage receptor with collagenous structure)
- ADORA3 (adenosine A3 receptor)
- HGF (hepatocyte growth factor)
- TMEM176A (transmembrane protein 176A)
- CD163 (CD163 molecule)
- C1S (complement C1s)
- ALDH1A1 (aldehyde dehydrogenase 1 family member A1)
- ZNF366 (zinc finger protein 366)
- AQP9 (aquaporin 9)
- RNASE1 (ribonuclease A family member 1, pancreatic)
- S100A8 (S100 calcium binding protein A8)
- STAB1 (stabilin 1)
- VCAM1 (vascular cell adhesion molecule 1)
- IL3RA (interleukin 3 receptor subunit alpha)
- FOLR2 (folate receptor beta)
- HLA-DRA (major histocompatibility complex, class II, DR alpha)
- ACVRL1 (activin A receptor like type 1)
- S100A9 (S100 calcium binding protein A9)
- MS4A6A (membrane spanning 4-domains A6A)
- EPB41L3 (erythrocyte membrane protein band 4.1 like 3)
- SIGLEC1 (sialic acid binding Ig like lectin 1)
- PTGDS (prostaglandin D2 synthase)
- CPVL (carboxypeptidase vitellogenic like)
- MMP9 (matrix metallopeptidase 9)
- CCL18 (C-C motif chemokine ligand 18)
- CAVIN2 (caveolae associated protein 2)
- THBD (thrombomodulin)
- C3 (complement C3)
- TLR8 (toll like receptor 8)
- SIGLEC9 (sialic acid binding Ig like lectin 9)
